abdominal 1 basiconical sensillum dbd
Drosophila melanogaster, FlyBase phenotype annotations (phenotypic class, or the anatomical structure affected)

Genes whose perturbation gives this phenotype (1):
- spdo (sanpodo): spdo<G104> PMID:9550717; spdo<K433> PMID:9550717
